# adenosine-tetraphosphatase activity

Organism: Xenopus tropicalis
Source: Gene Ontology annotations
Aspect: molecular function
Evidence codes: IEA electronic annotation

Catalysis of the reaction: adenosine 5'-tetraphosphate + H2O = phosphate + ATP + H+.

Genes annotated directly (1):
- dmac2l (distal membrane arm assembly component 2 like): enables, IEA

Identifier: GO:0047624
Parent terms: is a pyrophosphatase activity
